Gene set: GTEx Nerve 20-29 vs 60-69
Species: Homo sapiens
Database: Enrichr library GTEx Aging Signatures 2021
Set type: genes differentially expressed between older and younger samples
Resource: https://gtexportal.org/

Up-regulated or higher (250):
ST8SIA2, FAM153A, FER1L6, KRT16, TNPO1P1, SLC22A16, CNIH3-AS2, SULT1C2, MUC19, ONECUT1, LINC02572, OR51B4, TLL2, LINC00327, NOL4, PYHIN1, LINC01877, FRMD5, LRRTM2, CD79A, LY9, DAB1, EDAR, ATP2B2, XCL2,
CCR4, CFAP299, RXRG, BEX1, LOC101927143, KLKP1, GRIK4, ABCB4, SBF1P1, GFRA3, COL2A1, PLEKHS1, HAP1, LINC02502, CNTN2, GAP43, NEFL, EPHA6, CSMD3, SLC6A15, LOC389602, LINC00996, BNIP3P30, ALK, ICOS,
CCDC194, TMPRSS11F, CRABP1, CPNE7, ABCB5, GABRG3, SLC14A1, SYT10, ANKRD18A, B3GALT5, INSRR, GABRG1, HAND2-AS1, CSNK1A1L, SLC35F3, RPL32P1, CCL17, LINC02930, H3P25, OPCML, SALL3, TMEM26, FUT9, C10orf90, IDO1,
TOX3, LOC100128770, HOXD11, XKR4, DSC3, STRC, GDNF, BEND3P2, INSC, LINC00870, LOC645433, RPS17P1, PURPL, TMEM178B, PCDH8, ASCL1, FAM30A, KLK4, FLRT1, CHRDL2, ADGRA1, LSAMP, UNC5D, GJB6, LRRTM1,
PCDHA3, LINC02525, NUGGC, LOC105376291, UNC5B-AS1, KLRC3, CXCL9, ZNF676, UBD, RASGRF1, KIF5A, SPAG6, PERCC1, DTHD1, LINC01356, LINC01776, JCHAIN, GFAP, RN7SL172P, CXCL11, NPFFR2, PTCHD4, GRIK2, NTNG1, KIAA1210,
NALCN-AS1, LINC02398, FAM135B, LINC01659, CABCOCO1, LOC100129540, RASGEF1C, TNFRSF13B, KLRC4, MIR3142HG, MIR137HG, DRD5, XIST, F2RL2, APC2, DRD2, ITPRID1, MS4A14, CA10, GDPD2, COL20A1, RGS8, DRAXIN, MAS1L, RNU4-29P,
PRSS12, NKD2, NTM, PLEKHG4B, TFAP2B, OR10V3P, OLIG1, LINC00173, KHDRBS2, BTC, DUSP2, FAM163B, PCAT18, ADGRE4P, AQP4-AS1, CDKN2A, B4GALNT4, ESPN, CTNNA2, MGAT4C, PCDHA2, MS4A1, RASEF, CFHR4, MYOT,
CYP26A1, HLA-DQA2, ZNF804A, XCL1, HLA-DPB2, LINC01711, GALR1, LRFN2, HAND2, FGF5, NELL1, SERTM2, COL7A1, RPSAP44, USP17L2, SOX1-OT, CYP4F11, SPIB, SOX1, COBL, GBP7, MTHFD2P1, RAB6C-AS1, SLC6A13, RNA5SP498,
FSD1, PRB2, RPL31P34, TRDN, POU3F4, FMR1-AS1, CFHR1, PCDHB1, COL19A1, TSIX, COL22A1, OR52N2, SHH, PAH, LHFPL4, POLR2F, MIR663AHG, IL1RAPL2, MRO, SYNPR, UCN2, CIITA, LNCBRM, EOMES, NHLH2,
HNF4G, CDH10, MTCO1P42, PGAM1P3, HLA-DOA, FRMPD3, RALYL, CLVS2, TMEM145, SYT16, BPIFB4, PAPPA, APOBEC3H, ZBBX, CXCL10, PRB1, TVP23A, MAL2-AS1, HOXD10, EDA2R, LOC102723883, CNGA3, CDKN2B-AS1, PTPRZ1, DPEP1

Down-regulated or lower (250):
OR7E47P, VLDLR-AS1, RAPSN, LCTL, HOXC12, PRM1, SOSTDC1, RXFP2, TENT5B, TBL1Y, LEP, CHP2, MAPK8IP1, GAS1, PTGER3, HCAR2, LRRC10B, SCGN, GYG2, HOXC11, TRARG1, SLC19A3, SUCNR1, CST2, KDM5D,
MLIP, CAPN11, RTL3, LIPE, PLEKHG6, MME, LUARIS, HHLA2, NWD2, LOC339685, SSTR2, PLIN4, HAPLN2, KIF5C, ULBP3, LINC00682, PCSK6, HOTAIR, GLDC, ABCA13, FAIM2, CCL23, MIR924HG, FRMPD1, RPL21P130,
SLC2A4, GCSIR, CD36, VIPR1, PI15, THAP12P3, LGI3, LGALS12, CIDEA, GLYAT, SUSD5, COL4A3, DUSP26, PROCR, NR1H4, ADIPOQ-AS1, PAQR9-AS1, RNA5SP393, AQP7, MYOG, TMEM179, PLA2G2A, KCNA1, LOC100192426, LINC00485,
PCOLCE2, S100A1, KCNA4, SLC13A5, LRRC3B, LGI2, NLGN4Y, LINC01445, MT1G, UTY, VLDLR, ADH1C, KLK7, LOC643307, WNT11, ZG16B, TMSB4Y, PLIN5, OR7E158P, CIDEC, SRL, OR51E1, CCDC192, ASB5, LOC100420019,
TGFA, PLEKHG7, TMEM125, MMP3, TIMP4, CCK, MRAP, ECEL1, ACVR1C, ETNPPL, NPY, C1QL2, AGTR1, KCNJ11, MEGF11, FABP4, LINC01193, FGF4, RPS4Y1, ZSCAN1, EIF1AY, CYP1A1, FGF1, TMEM132C, MOGAT1,
ADIPOQ, ESRP1, GATA5, CD38, KRT14, KCNK3, GJB1, MUC7, NCAPGP2, FCN3, NRTN, CHST2, G0S2, GHET1, TXLNGY, ARID3C, IL17B, AMER2, AOX2P, KCNK10, STRIT1, DIRAS2, WTAPP1, ELANE, MAOA,
GJA5, LOC340268, HPSE2, AMER3, NNAT, MMP10, ACBD7, ABCG1, NTSR2, OR51E2, KCNS2, TNMD, FBXL16, MAP1LC3C, GLP2R, DPT, PRND, ACE2, CLEC18C, DDX3Y, DYNC1LI2-DT, TUBB4A, CA4, MTND4P9, KCNQ1-AS1,
RGN, SMIM45, CLDN14, ASIC2, MARCHF10, SLC27A6, FAM43B, CHRNA4, PLPPR1, TMT1B, SFTPC, ABCD2, GPD1, HOXC13, PAX1, LINC01485, RANBP3L, ITIH1, LINC01484, RIMS3, PFKFB1, COMP, ASB10, DRP2, POU2AF2,
MIP, SCN4A, SPTB, LINC02873, OR6B3, WWC2-AS1, LINC01235, MBL2, RBP4, CNTF, HTR4, GALNT15, FAM169BP, KCNA10, LHPP, EDARADD, SYNDIG1, PLIN1, TTTY14, ANKRD55, DGAT2, XIRP2, SHISA9, FFAR4, KRT26,
PCA3, GPS2P1, IGF2BP1, AQP3, MEDAG, PCK1, APCDD1L, PVALB, AOX1, KLK6, CILP, ZFY, SMCO3, USP9Y, KLB, RARRES1, TPI1P2, ADRA1A, HS3ST3A1, BNIP3P17, LINC01070, LOC100505851, NGF-AS1, EDN3, IGFBP3
